Gene set: G protein-coupled photoreceptor activity
Species: Homo sapiens
Database: Harmonizome dataset GO Molecular Function Annotations 2023
Description: Combining with incidental electromagnetic radiation, particularly visible light, and transmitting the signal across the membrane by activating an associated G-protein; promotes the exchange of GDP for GTP on the alpha subunit of a heterotrimeric G-protein complex. (Gene Ontology, GO_0008020)
Link: http://amigo.geneontology.org/amigo/term/GO:0008020
Set type: molecular function
Association: gene-molecular function associations from curated gene annotations
Measurement: association by literature curation

Genes (15):
ELOVL4, OPN5, OPN3, OPN4, OPN1LW, OPN1SW, OPN1MW2, RRH, GPR88, LOC101060233, OPN1MW, GNAT2, RHO, RGR, GPR52
